# taurine catabolic process

Organism: Escherichia coli K-12
Source: Gene Ontology annotations
Aspect: biological process
Evidence codes: IDA direct assay

The chemical reactions and pathways resulting in the breakdown of taurine (2-aminoethanesulfonic acid), a sulphur-containing amino acid derivative important in the metabolism of fats.

Genes annotated directly (1):
- tauD (taurine dioxygenase): involved in, IDA PMID:22221834

Complexes and other annotated entities (2):
- Taurine dioxygenase complex, dimeric: involved in, IDA PMID:22221834
- Taurine dioxygenase complex, tetrameric: involved in, IDA PMID:22221834

Identifier: GO:0019529
Synonyms: taurine breakdown; taurine catabolism; taurine degradation
Parent terms: is a taurine metabolic process; is a alkanesulfonate catabolic process
